Organism: Homo sapiens
Source: Probes & Drugs

Targets (7):
- ALOX15 (arachidonate 15-lipoxygenase): biochemical pActivity 4.4
- CHRM1 (cholinergic receptor muscarinic 1): biochemical pActivity 4.9
- CYP1A2 (cytochrome P450 family 1 subfamily A member 2): biochemical pActivity 4.8
- CYP2D6 (cytochrome P450 family 2 subfamily D member 6 (gene/pseudogene)): biochemical pActivity 4.5
- CYP3A4 (cytochrome P450 family 3 subfamily A member 4): biochemical pActivity 5.5
- THPO (thrombopoietin): biochemical pActivity 4.5
- TP53 (tumor protein p53): biochemical pActivity 4.9

Compound: LY-139602
